# GTF3A (general transcription factor IIIA)

Organism: Homo sapiens
Source: ChEA3 tissue library, upper GI
Content: genes co-expressed with the factor in samples of this tissue

Co-expressed genes (300):
KIF25, RP3-337H4.6, SDAD1, RPL36AP10, MYH4, RARS1P1, CSPG5, RPL12P1, CREB3L2, FFAR1, OR8B1P, CNTNAP3P1, TMA7, ANKRD31, HMGB1P24, RP11-446P9.1, DNPH1, SMIM45, NOP56P3, PRR16, BBS12, RP11-566K19.8, PARP4P2, LEAP2, RP11-824M15.3,
MTIF3, CWC25, PLIN1, CSTPP1, RP11-266L9.4, RP11-456P18.2, FDX2, CACNA2D2, AP4B1, RPL26, BRAF, CWF19L2, NKAPL, SLF2, LEO1, APH1B, NANOGNBP3, RPL10P14, KNOP1, TBX19, ZNF2, F2R, HSD17B14, GASK1A, QDPR,
COPB1, NUDT1, PSMA7, RARRES2, HNRNPDL, FBRSL1, TOE1, SDK1, ADAMTS3, AC016894.1, WDR89, RP11-57C13.5, HMGCLL1, POLR2E, DDX41, SSX2IP, FOLH1B, PHETA1, HNRNPA3P9, TRMT112, CAVIN3, BLOC1S4, SMPD1, PAMR1, MLH1,
KYAT1, RP5-824H1.1, ZBP1, KCNN1, RP11-390F4.2, BTF3, RP11-629B11.4, SMIM11B, RP11-389O22.4, CTC-559E9.2, ADAMTSL1, SUMO1P4, PHB1P18, RP11-234B24.5, FHOD1, NDUFA13, RP11-434D2.9, BCKDHA, MS4A15, MAGEH1, EXOSC8, HSD17B7, DDT, MPHOSPH10, RP11-391L3.5,
RPL12P2, CBX8, SHROOM2, IKBIP, SPRYD4, RPL18A, AC006335.11, DPH1, ELP1, CRTAM, POLA2, RPS12, RPS26, MRPL47, OR6K1P, RPS23P1, JAGN1, AANAT, PHF1, DMAC1, RPL32, RPS19, AIG1, ST8SIA4, DGCR6L,
APRT, AC068533.7, TERF1P5, OFD1, OR4F13P, RP11-3K24.1, MRPL58, SLC35G5, RPL37, VAMP5, DNMT1, TMEM260, SH2B2, SETMAR, PHYHD1, COMMD8, DACH2, PLEKHG2, RPS15A, MN1, PTGER1, TMEM116, SSB, OTUB1, COX19,
RPL11, AC010468.1, VWCE, RP11-161H23.8, ZNF449, GPR12, PBDC1, ARSI, GPS2, RPL5, WDHD1, MTND4LP5, CTD-2515H24.1, ISLR, MAK16, RPL18P13, PRPF40B, FZD2, PIN4, FSCN3, LSM8, LPAR6, AC009950.1, SOD1, CROCCP2,
CIAO1, FARS2, RPSAP13, RPS28, ADAMTS18, NSA2, TAFAZZIN, SARNP, ZCWPW1, TCEAL4, NHS, ADORA2A, PPIH, BEND5, PALM3, TEX264, NTHL1, TOR2A, RP11-686D22.7, PTS, MTA3, ATP5MJ, CYP26B1, DNAJC11, SPIN3,
CFDP1, ZNF799, DHX34, RPL7P12, C1orf50, HAUS6, TIMM13, NR2F2, BTF3P10, PLSCR4, MRPS18C, CDCA7L, PSMD6, SRP9, RP11-844P9.2, RAB6C-AS1, DHRS11, FAAP24, PRRX2, VSTM4, RPS4X, WDR83OS, POLE4, MRPS17, PRMT1,
CNTN5, SIAH3, PCIF1, ZNG1B, KRI1, FAM169A, COMMD3-BMI1, COMMD10, RP11-1012A1.4, NXT1P1, EEA1, QSOX2, STPG4, EIF5B, RP11-462L8.2, MRPL11, PMF1, ATP1B2, MAP10, RPL9P31, CCL3P1, HAUS7, MYL12BP2, CENPQ, CTD-3066C23.1,
RP11-114H7.1, CD320, NDUFC2, ZFAND6, RNF7, NDUFB4P1, SLC35A2, PKN1, RP11-170N16.2, THRA, RPL15P21, TMEM205, CFAP97, RP11-429P3.2, RPSAP11, AC079922.2, RP11-417L14.1, KHDRBS2, PSMG1, ARX, MTND5P27, RP11-427P5.2, ZCRB1, CHCHD3, SLC25A39P1,
RP11-249L21.4, GET1, EEF1A1P36, DPT, RCCD1, RP11-411B6.6, IL18BP, PTCD1, NSUN5, RHOG, MKKS, IZUMO1, BBX, IFT27, ZNF846, PDZD4, RBM34, RPA4, PCDHB12, PIGC, ZFP36L1, PUSL1, ATP6V0B, GCM2, RP11-307E17.11
